# ZNF226 (zinc finger protein 226)

Organism: Homo sapiens
Source: ChEA3 tissue library, hematopoietic
Content: genes co-expressed with the factor in samples of this tissue

Co-expressed genes (300):
PHB1P18 AL590762.10 LRRC74A RP5-875O13.7 ESPNP RP4-734P14.4 TDRD5 RPS29P20 NDE1 NDUFB4P3 CTD-2278I10.6 RPS23P1 XXBAC-BPG181M17.5 C16orf46 RBM19 PFN1P3 ZBED8 PDCL3P4 HSPBAP1 HPX CCNT1 FAM8A5P LINC00933 SLC25A51P2 RPS3AP15
WDR95P CDY18P RP11-605P22.1 OR7E55P NCOR1P1 RP1-241P17.7 AC009299.5 SAXO4 FBXO42 OR7E158P ERCC3 ADAM20 AC105443.2 RP5-1116H23.1 NCOR1P3 CHST14 RPS3AP14 SAT1 ODAD2P1 NGRN TULP2 INTS8 AC006335.2 MUTYH TVP23A
AC013286.1 PBX1 TCEA1P4 CATSPER2 ZNF385C AGK RP11-472I20.5 ACSM6 GLIPR1L1 NEMP1 MTCYBP14 DCLK3 BNIP3P40 ADH5P2 SLC4A7 MPPED2 TRIM44 KLHL20 RP11-397J20.1 RP11-460N20.3 CTD-2012J19.1 BSN FETUB NCOA1 OR51B2
RP1-179N16.3 AK8 ZNF197 RTN3P1 LACTBL1 NAA35 RP11-15P13.1 ZNF700 KIF5A AMT IL36RN SEPTIN7P6 QRSL1 RIMKLBP2 RP11-16E23.4 CCDC120 RP11-460N20.7 AL365202.1 RC3H2 CRYL1 SEC22A SLC35H1 ZNF728 FCF1P2 RECQL5
EIF4EP3 NACAP7 ZCCHC8 RLIMP1 LRRC1 GOLGA8H RP11-343C2.10 RP11-453N18.1 OR52T1P TAF13P2 NIT1 NECAP1P2 IDH3B TPI1P3 SYAP1 LSG1 LMAN2L RPL12P9 DNAJC24 POU2AF3 MDM2 RP11-52B19.10 CIBAR1 CIBAR1P1 SLC5A3
RRAGB RPS18P9 RP11-585F1.6 AL139333.1 CHIAP2 KLHL24 RP11-475I24.1 SAXO2 MRPL10 PGK1P2 USP9YP14 WDR73 HSPE1P27 KAT14 VPS53 PSPHP1 LUC7L SLC67A2 UTP3 RP11-379B18.1 SEC14L1P1 RP11-778D9.9 SSBP2 BNIP3P37 GPC6
ONECUT3 RPS21P4 UBE2A ST6GAL2 RP11-159D12.5 RFTN2 IL18BP HLA-DOA FBXO22 GOLGA8IP NHLRC2 MALT1 ZFP3 OR5M1 RP11-756P10.3 TRMT10B RASA4DP PARD3 RP11-23J18.1 CCDC81 CRADD ODAPH HNRNPFP1 ATL2 RSPH10B
AC006427.2 RP11-318A15.7 TNNT3 RSPH10B2 KCNRG ANKS6 OR6R2P OR6L1P FRY STK38 ZNF280D UBE2V1P2 XDH CCDC73 RP11-532L16.1 TTC23 RASSF6 CR848007.5 PPFIBP1 TSLIG1 TMEM14DP CR769776.3 RBM12B PANO1 BUD13
MFSD8 RP11-508N22.9 DYNC1I2P1 UEVLD C11orf68 YWHAQP5 DUXAP8 QRICH1 PRKD1 ATOSA CH17-53B9.2 ARL13B RP11-820K3.3 REDIC1 KB-1090H4.2 PHAF1 XRCC6P2 KIAA1614 PTPN5 SLC38A2 RDH13 AC079922.2 ADRB3 ABHD17B AMH
CAGE1 SLC12A6 AC104306.1 AC016712.1 ASPSCR1 RP1-7G5.5 TRA2A AC092798.2 HHIP ZNF2 CFAP91 RP11-417L14.1 ZNF528 PCDHA9 KRT18P41 AQP6 SLC25A34 GS1-388B5.5 ZNF969P SRSF12 TWSG1 IVD RP11-212F11.1 CTC-429P9.4 RP11-460G11.2
POPDC1 GBP6 SURF1 GALNT16 CTSLP2 RPL21P122 MTFMT SFT2D3 DLGAP1 RP11-863K10.4 ELMOD1 ZBTB25 FAM131A CA13 CEP76 QRSL1P2 CCDC144A RP11-613C6.4 EEF1GP2 EIF2B1 RP11-366M4.11 ZNF430 FRG1HP MAPK13 BRWD1P1
BDP1P TECPR1 YIPF5 RPL23AP63 RP11-416H1.1 ATP9B SLC50A1 ZMAT1 AC009967.3 RP11-622C24.1 U2AF1L4 MOGAT3 CLNK AC073065.3 ZNF75BP HYCC2 NSFP1 SV2C LINC00674 DRC5 AC004967.7 RPL35AP4 RP11-411B10.4 TRPM4 MAP3K5
